RMED
Caenorhabditis elegans, Alliance of Genome Resources curated wild-type expression

Ring motor neuron

Identifier: WBbt:0005027
Parent terms: is a RME; is a head neuron; part of anterior ganglion (post)

Genes expressed here (59):
- ceh-5 (Homeobox protein ceh-5): (Nematoda Life Stage, in situ reporter) PMID:32601060
- ceh-41 (Homeobox domain-containing protein): (L4 larva Ce, in situ reporter) PMID:32814896
- pdfr-1 (Calcitonin receptor-like protein 1): (Nematoda Life Stage, in situ reporter) PMID:23143519; (Nematoda Life Stage, in situ reporter) PMID:18390545; 1 more
- sax-3 (Protein sax-3): (Nematoda Life Stage, in situ reporter) PMID:29463707
- slt-1 (Slit homolog 1 protein): (Nematoda Life Stage, in situ reporter) PMID:11604136
- dsh-1 (DiSHevelled related): (Nematoda Life Stage, in situ reporter) PMID:20711352; (Nematoda Life Stage, in situ reporter) PMID:29463707
- ceh-88 (Homeobox domain-containing protein): (L4 larva Ce, in situ reporter) PMID:32814896
- ceh-100 (Homeobox domain-containing protein): (L4 larva Ce, expression assay) PMID:32814896
- zmp-2 (Matrix metalloproteinase-B): (adult Ce, in situ reporter) PMID:20600277
- sqr-1 (G-protein coupled receptors family 1 profile domain-containing protein;Putative G-protein coupled receptor F59B2.13): (Nematoda Life Stage, RNA in situ) PMID:7581456
- msi-1 (RNA-binding protein Musashi homolog 1): (Nematoda Life Stage, in situ reporter) PMID:24630719
- pdf-1 (Pigment dispersing factor homolog pdf-1): (Nematoda Life Stage, in situ reporter) PMID:19686386
- unc-25 (Glutamate decarboxylase;Glutamate decarboxylase 1): (Nematoda Life Stage, expression assay) PMID:8332190; (Nematoda Life Stage, expression assay) PMID:27740909; 4 more
- glr-1 (Glutamate receptor 1): (Nematoda Life Stage, in situ reporter) PMID:33378642
- vav-1 (Protein vav;Protein vav-1): (Nematoda Life Stage, in situ reporter) PMID:25412913
- ceh-10 (Homeobox protein ceh-10): (Nematoda Life Stage, in situ reporter) PMID:7789259; (Nematoda Life Stage, in situ reporter) PMID:22006307
- cwn-2 (Protein Wnt-2): (Nematoda Life Stage, in situ reporter) PMID:20711352
- unc-46 (Lysosome-associated membrane glycoprotein 5): (Nematoda Life Stage, in situ reporter) PMID:33378642; (Nematoda Life Stage, in situ reporter) PMID:27740909
- mod-1 (Serotonin-gated chloride channel mod-1): (Nematoda Life Stage, in situ reporter) PMID:23023001
- lin-41 (Protein lin-41): (Nematoda Life Stage, expression assay) PMID:35622497
- ceh-39 (Homeobox protein ceh-39): (L4 larva Ce, in situ reporter) PMID:32814896
- wrk-1 (Ig-like domain-containing protein): (Nematoda Life Stage, in situ reporter) PMID:19341471
- ser-2 (G-protein coupled receptors family 1 profile domain-containing protein;Tyramine receptor Ser-2): (Nematoda Life Stage, in situ reporter) PMID:33378642
- ceh-82 (Homeobox domain-containing protein): (L4 larva Ce, in situ reporter) PMID:32814896
- madd-4 (Protein madd-4): (Nematoda Life Stage, in situ reporter) PMID:22014523
- ceh-58 (Homeobox domain-containing protein): (L4 larva Ce, expression assay) PMID:32814896
- gplb-1 (Glycoprotein hormone subunit beta domain-containing protein): (Nematoda Life Stage, in situ reporter) PMID:37409228
- srab-4 (Serpentine Receptor, class AB (Class A-like)): (Nematoda Life Stage, in situ reporter) PMID:15618405
- ceh-74 (Homeobox domain-containing protein): (L4 larva Ce, in situ reporter) PMID:32814896
- cam-1 (Tyrosine-protein kinase receptor cam-1): (Nematoda Life Stage, in situ reporter) PMID:10556063; (Nematoda Life Stage, in situ reporter) PMID:20711352
- add-1 (Adducin-related protein 1;Class II aldolase/adducin N-terminal domain-containing protein): (Nematoda Life Stage, in situ reporter) PMID:22307086
- odr-2 (Homolog of Odr-2 (Two);Protein quiver;Protein sleepless): (Nematoda Life Stage, in situ reporter) PMID:11139503
- nmr-1 (LITAF domain-containing protein): (Nematoda Life Stage, in situ reporter) PMID:33378642
- unc-47 (Vesicular GABA transporter): (Nematoda Life Stage, in situ reporter) PMID:10414952; (Nematoda Life Stage, in situ reporter) PMID:27740909; 1 more
- ceh-32 (Homeobox protein ceh-32): (L4 larva Ce, expression assay) PMID:32814896
- magi-1 (Guanylate kinase;Membrane-associated guanylate kinase, WW and PDZ domain-containing protein 2;PDZ domain-containing protein): (Nematoda Life Stage, in situ reporter) PMID:19551147
- rig-4 (Protein sidekick homolog): (Nematoda Life Stage, in situ reporter) PMID:19341471
- zag-1 (Zinc finger E-box-binding homeobox protein zag-1): (Nematoda Life Stage, in situ reporter) PMID:30291162; (L4 larva Ce, in situ reporter) PMID:32814896
- glr-5 (GLutamate Receptor family (AMPA)): (Nematoda Life Stage, in situ reporter) PMID:11222641
- ntr-2 (Nematocin receptor 2): (Nematoda Life Stage, in situ reporter) PMID:23112335; (Nematoda Life Stage, in situ reporter) PMID:23112336
- ceh-17 (Homeobox protein ceh-17): (Nematoda Life Stage, immunohistochemistry) PMID:10887091
- ceh-27 (Homeobox domain-containing protein): (L4 larva Ce, in situ reporter) PMID:32814896
- avr-15 (Ig-like domain-containing protein;Neurotransmitter-gated ion-channel transmembrane domain-containing protein): (Nematoda Life Stage, in situ reporter) PMID:9312045
- ceh-30 (Homeobox protein ceh-30): (L4 larva Ce, in situ reporter) PMID:32814896
- exc-7 (RRM domain-containing protein): (newly molted young adult hermaphrodite Ce, expression assay) PMID:32550450
- dop-2 (Dopamine receptor 2): (Nematoda Life Stage, in situ reporter) PMID:33378642
- ceh-44 (Homeobox protein cut-like ceh-44): (L4 larva Ce, expression assay) PMID:32814896
- ceh-48 (One cut domain family member): (L4 larva Ce, in situ reporter) PMID:32814896
- unc-9 (Innexin;Innexin unc-9): (Nematoda Life Stage, in situ reporter) PMID:19621339
- snf-11 (Transporter): (Nematoda Life Stage, immunohistochemistry) PMID:16641366; (Nematoda Life Stage, in situ reporter) PMID:16641366; 2 more
- ceh-38 (Homeobox protein ceh-38;One cut domain family member): (L4 larva Ce, in situ reporter) PMID:32814896
- sox-2 (HMG box domain-containing protein;Transcription factor sox-2): (Nematoda Life Stage, RNA in situ) PMID:26153233; (Nematoda Life Stage, in situ reporter) PMID:26341465
- rig-6 (Contactin rig-6): (Nematoda Life Stage, in situ reporter) PMID:19341471
- acr-14 (AcetylCholine Receptor): (Nematoda Life Stage, in situ reporter) PMID:15780142
- ckr-1 (G-protein coupled receptors family 1 profile domain-containing protein): (Nematoda Life Stage, in situ reporter) PMID:35139370; (Nematoda Life Stage, in situ reporter) PMID:34766905
- nhr-67 (Nuclear hormone receptor family member nhr-67): (Nematoda Life Stage, in situ reporter) PMID:19641012
- gpla-1 (Bursicon): (Nematoda Life Stage, in situ reporter) PMID:37409228
- ceh-24 (Homeobox protein ceh-24): (L4 larva Ce, expression assay) PMID:32814896
- ceh-21 (Homeobox protein ceh-21): (L4 larva Ce, in situ reporter) PMID:32814896
